# Human rhinovirus A67 2A

Organism: Homo sapiens
Source: Enrichr library Virus-Host PPI P-HIPSTer 2020
Set type: human proteins that interact, or are predicted to interact, with a virus or viral protein
Resource: http://phipster.org/

Genes (12):
- ARHGEF4 (Rho guanine nucleotide exchange factor 4)
- GRB2 (growth factor receptor bound protein 2)
- SFN (stratifin)
- SRC (SRC proto-oncogene, non-receptor tyrosine kinase)
- STAT1 (signal transducer and activator of transcription 1)
- STAT3 (signal transducer and activator of transcription 3)
- YWHAB (tyrosine 3-monooxygenase/tryptophan 5-monooxygenase activation protein beta)
- YWHAE (tyrosine 3-monooxygenase/tryptophan 5-monooxygenase activation protein epsilon)
- YWHAG (tyrosine 3-monooxygenase/tryptophan 5-monooxygenase activation protein gamma)
- YWHAH (tyrosine 3-monooxygenase/tryptophan 5-monooxygenase activation protein eta)
- YWHAQ (tyrosine 3-monooxygenase/tryptophan 5-monooxygenase activation protein theta)
- YWHAZ (tyrosine 3-monooxygenase/tryptophan 5-monooxygenase activation protein zeta)
